Organism: Aspergillus nidulans FGSC A4
Source: Gene Ontology annotations
Aspect: cellular component
Evidence codes: IBA biological aspect of ancestor; IEA electronic annotation; ISA sequence alignment

Genes annotated directly (2):
- pre6: part of, IBA; IEA; ISA PMID:17238925
- pre9: part of, IBA; IEA; ISA PMID:17238925

Genes annotated directly: part of, IBA; IEA (5):
pre8, ANIA_05793, prs2, pre5, pup2

GO term: proteasome core complex, alpha-subunit complex
The proteasome core subcomplex that constitutes the two outer rings of the proteasome core complex. An example of this component is found in Mus musculus.
Identifier: GO:0019773
Parent terms: is a intracellular protein-containing complex; part of proteasome core complex
